GO term: maintenance of rDNA
Species: Aspergillus nidulans FGSC A4
Database: Gene Ontology annotations
Description: Any process involved in sustaining the fidelity and copy number of rDNA repeats.
Identifier: GO:0043007
Synonyms: rDNA maintenance; ribosomal DNA maintenance
Parent terms: is a maintenance of DNA repeat elements
Aspect: biological process
Evidence codes: IBA biological aspect of ancestor; IEA electronic annotation

Genes annotated directly (2):
- ANIA_03451 (condensin subunit YCS4): involved in, IEA
- ANIA_05881 (Nur1/Mug154 family protein): involved in, IBA
